Organism: Mus musculus
Source: miEAA, miRPathDB GO Molecular function mature

microRNAs (2):
mmu-miR-151-5p, mmu-miR-1948-3p

microRNA set: purine nucleotide binding
